Organism: Homo sapiens
Source: Gene Ontology annotations
Aspect: cellular component
Evidence codes: IBA biological aspect of ancestor; IDA direct assay; IEA electronic annotation; IMP mutant phenotype; ISS sequence or structural similarity

Genes annotated directly (10):
- CRYAB (crystallin alpha B): located in, IEA
- DIAPH3 (diaphanous related formin 3): is active in, IEA
- LCP1 (lymphocyte cytosolic protein 1): is active in, IBA | located in, IMP (part of microvillus; part of apical part of cell; part of epithelial cell) PMID:16636079
- MARCKS (myristoylated alanine rich protein kinase C substrate): is active in, IBA | located in, IEA
- MICALL2 (MICAL like 2): colocalizes with, ISS | located in, IEA
- PLS1 (plastin 1): is active in, IBA
- PLS3 (plastin 3): is active in, IBA
- RFLNA (refilin A): is active in, IBA | located in, IEA
- RFLNB (refilin B): is active in, IBA
- VIL1 (villin 1): located in, IDA PMID:17182858

Further genes annotated to more specific terms (84):
- FAM107A (family with sequence similarity 107 member A)
- SHROOM4 (shroom family member 4)
- TRIP6 (thyroid hormone receptor interactor 6)
- AMOT (angiomotin)
- SH2B2 (SH2B adaptor protein 2)
- ABLIM3 (actin binding LIM protein family member 3)
- FLNB (filamin B)
- TPM4 (tropomyosin 4)
- FHOD1 (formin homology 2 domain containing 1)
- PDLIM3 (PDZ and LIM domain 3)
- PTK2 (protein tyrosine kinase 2)
- PPP1R12C (protein phosphatase 1 regulatory subunit 12C)
- PRICKLE4 (prickle planar cell polarity protein 4)
- SEPTIN9 (septin 9)
- BAG3 (BAG cochaperone 3)
- MYLK (myosin light chain kinase)
- TEK (TEK receptor tyrosine kinase)
- MYH10 (myosin heavy chain 10)
- MST1R (macrophage stimulating 1 receptor)
- MYH6 (myosin heavy chain 6)
- MYH9 (myosin heavy chain 9)
- NEBL (nebulette)
- PXN (paxillin)
- FHL3 (four and a half LIM domains 3)
- GAS2L1 (growth arrest specific 2 like 1)
- LIMA1 (LIM domain and actin binding 1)
- GAS2 (growth arrest specific 2)
- SEPTIN7 (septin 7)
- CNN2 (calponin 2)
- PDLIM7 (PDZ and LIM domain 7)
- SPEF1 (sperm flagellar and cilia associated 1)
- ZYX (zyxin)
- ACTN4 (actinin alpha 4)
- MYH14 (myosin heavy chain 14)
- XIRP2 (xin actin binding repeat containing 2)
- FSCN1 (fascin actin-bundling protein 1)
- LDB3 (LIM domain binding 3)
- VANGL2 (VANGL planar cell polarity protein 2)
- ACTN1 (actinin alpha 1)
- PGM5 (phosphoglucomutase 5)
- SYNPO2 (synaptopodin 2)
- ABLIM1 (actin binding LIM protein 1)
- EVL (Enah/Vasp-like)
- PDLIM1 (PDZ and LIM domain 1)
- RAI14 (retinoic acid induced 14)
- XIRP1 (xin actin binding repeat containing 1)
- CYBA (cytochrome b-245 alpha chain)
- PDLIM4 (PDZ and LIM domain 4)
- TLNRD1 (talin rod domain containing 1)
- SORBS1 (sorbin and SH3 domain containing 1)
- LIMCH1 (LIM and calponin homology domains 1)
- TPM1 (tropomyosin 1)
- CALD1 (caldesmon 1)
- ACTA1 (actin alpha 1, skeletal muscle)
- PALLD (palladin, cytoskeletal associated protein)
- AFAP1L1
- DST (dystonin)
- DCTN4 (dynactin subunit 4)
- BLOC1S6 (biogenesis of lysosomal organelles complex 1 subunit 6)
- PDLIM2 (PDZ and LIM domain 2)
- LPP (LIM domain containing preferred translocation partner in lipoma)
- FERMT2 (FERM domain containing kindlin 2)
- LUZP1 (leucine zipper protein 1)
- SEPTIN12 (septin 12)
- GAS2L2 (growth arrest specific 2 like 2)
- CORO1B (coronin 1B)
- TPM3 (tropomyosin 3)
- ASB2 (ankyrin repeat and SOCS box containing 2)
- CFL1 (cofilin 1)
- SIPA1L3 (signal induced proliferation associated 1 like 3)
- SEPTIN11 (septin 11)
- DIXDC1 (DIX domain containing 1)
- MYL12B (myosin light chain 12B)
- AFAP1
- DAAM1 (dishevelled associated activator of morphogenesis 1)
- CTTNBP2NL (CTTNBP2 N-terminal like)
- MYH7 (myosin heavy chain 7)
- PPP1R12B (protein phosphatase 1 regulatory subunit 12B)
- ACTA2 (actin alpha 2, smooth muscle)
- PDLIM5 (PDZ and LIM domain 5)
- PPP1R12A (protein phosphatase 1 regulatory subunit 12A)
- MYL9 (myosin light chain 9)
- FBLIM1 (filamin binding LIM protein 1)
- SYNPO (synaptopodin)

GO term: actin filament bundle
An assembly of actin filaments that are on the same axis but may be oriented with the same or opposite polarities and may be packed with different levels of tightness.
Identifier: GO:0032432
Parent terms: is a cellular anatomical structure; part of actin cytoskeleton
Child terms with annotated genes: actin rod (1); contractile actin filament bundle (85)
